# LUCITANIB

Organism: Homo sapiens
Source: Probes & Drugs

Targets (16):
- AURKB (aurora kinase B): biochemical pActivity 4.64
- DDR1 (discoidin domain receptor tyrosine kinase 1): biochemical pActivity 7.85
- DDR2 (discoidin domain receptor tyrosine kinase 2): biochemical pActivity 7.03
- FGFR1 (fibroblast growth factor receptor 1): inhibitor; biochemical pActivity 8.15; drug target
- FGFR2 (fibroblast growth factor receptor 2): inhibitor; biochemical pActivity 7.08
- FGFR3 (fibroblast growth factor receptor 3): inhibitor; biochemical pActivity 6.62
- FLT1 (fms related receptor tyrosine kinase 1): inhibitor; biochemical pActivity 7.92
- FLT4 (fms related receptor tyrosine kinase 4): inhibitor; biochemical pActivity 8.0
- KDR (kinase insert domain receptor): inhibitor; biochemical pActivity 8.4
- KIT (KIT proto-oncogene, receptor tyrosine kinase): inhibitor; biochemical pActivity 6.28
- LYN (LYN proto-oncogene, Src family tyrosine kinase): biochemical pActivity 5.56
- PDGFRA (platelet derived growth factor receptor alpha): inhibitor; biochemical pActivity 7.89
- PDGFRB (platelet derived growth factor receptor beta): inhibitor; biochemical pActivity 8.1
- PDXK (pyridoxal kinase): biochemical pActivity 4.79
- RET (ret proto-oncogene): inhibitor; biochemical pActivity 6.7
- RIPK2 (receptor interacting serine/threonine kinase 2): biochemical pActivity 6.7
